Set: mRNA_GATA3_19796622
Species: Homo sapiens
Database: Harmonizome dataset ESCAPE Omics Signatures of Genes and Proteins for Stem Cells
Study: PMID:19796622
Set type: PubMedID
Association: gene-PubMedID associations by PubMedID of publication reporting gene signature
Measurement: association by data aggregation

Positive association (2033):
A4GALT, AAMDC, AARD, ABCA3, ABCA4, ABCA5, ABCA6, ABCB11, ABCB5, ABCB9, ABCC3, ABCC5, ABCD1, ABCG4, ABCG5, ABHD3, ABHD5, ABHD6, ABLIM1, ABLIM2, ABR, ACAA2, ACER1, ACKR3, ACOT1,
ACOT11, ACOX2, ACP3, ACP5, ACP7, ACSM1, ACSS1, ACSS2, ACTA1, ACTG2, ADAM10, ADAM12, ADAM15, ADAM29, ADAM32, ADAM8, ADAMTS18, ADAMTS7, ADCY2, ADCY4, ADCY9, ADD1, ADGRA2, ADGRE5, ADGRF5,
ADGRG6, ADH1A, ADH7, ADORA1, ADPRHL1, ADRA2B, AEBP2, AFAP1L2, AFMID, AGPAT1, AGPAT2, AGPAT4, AGRP, AGXT, AHNAK, AHSP, AIF1L, AIFM2, AIRN, AK3, AKAP5, AKT1, ALAS2, ALDH1A3, ALDH1L1,
ALG5, ALOX12, ALOXE3, ALPL, AMDHD2, AMIGO3, AMN, AMOT, AMOTL2, AMY2A, AMY2B, AMZ1, ANGPTL3, ANKK1, ANKRD1, ANKRD2, ANKRD22, ANKRD33B, ANKRD35, ANO2, ANTXR1, ANXA10, ANXA2, ANXA4, ANXA5,
ANXA8, ANXA9, AOX1, AP1S1, AP2S1, AP3B2, APBB1, APBB1IP, APH1B, APOBEC2, APOC1, APOE, APOL2, APP, AQP3, AQP8, ARG2, ARHGAP1, ARHGAP17, ARHGAP18, ARHGAP25, ARHGAP29, ARHGAP42, ARHGAP45, ARHGAP8,
ARHGEF16, ARHGEF26, ARHGEF5, ARID3A, ARID4A, ARIH2, ARL4C, ARNT, ARPC1B, ARPC2, ARRDC5, ARSB, ARSI, ARSJ, ART4, ARTN, ASAH1, ASAP2, ASB10, ASB16, ASB8, ASCL2, ASGR2, ASIC3, ASNS,
ASPA, ATAD2B, ATF6, ATG16L2, ATG2A, ATG4C, ATN1, ATOSB, ATP13A3, ATP1B1, ATP2B2, ATP2C2, ATP6AP1, ATP6V0A1, ATP6V1B2, ATP6V1C2, ATP9A, ATPSCKMT, AXIN2, B3GALNT1, B3GNT8, B4GALT1, B4GALT5, B4GALT6, BAAT,
BACE1, BACE2, BAD, BAG2, BAG3, BAG5, BAHD1, BAIAP2L1, BAIAP3, BANK1, BARX1, BATF2, BCL2L14, BCL2L15, BCL9L, BCORL1, BEND5, BEND7, BEST2, BEX3, BFSP1, BHMT, BHMT2, BICC1, BIK,
BLVRA, BLVRB, BMI1, BMP1, BMP2, BMP6, BMP7, BMP8A, BMP8B, BMPER, BPI, BRDT, BRIP1, BTN1A1, BTN2A2, C11orf16, C11orf52, C16orf46, C16orf89, C1orf116, C1orf21, C1QL4, C1QTNF12, C1QTNF2, C1QTNF6,
C1QTNF9, C1RL, C1S, C22orf23, C2CD2L, C2CD4A, C2CD4D, C3AR1, C3orf52, C3orf70, C5AR2, CA12, CA4, CA5A, CA8, CACNA1S, CALCOCO2, CALHM5, CALM3, CALML4, CAMK1, CAMK2A, CAMK2D, CAMK2N1, CAMK4,
CAMSAP3, CAPN1, CAPN5, CAPN6, CARD10, CARD11, CARD9, CARNS1, CASKIN1, CASKIN2, CASP12, CASP14, CASP6, CASR, CAST, CBFA2T3, CBX4, CBX8, CCDC126, CCDC150, CCDC167, CCDC169, CCDC172, CCDC180, CCDC184,
CCDC190, CCDC68, CCDC70, CCL17, CCL3, CCND3, CCR7, CCSER1, CD200R1L, CD300E, CD46, CD52, CD55, CD63, CD82, CD8A, CD8B, CD9, CD99L2, CDA, CDC42BPA, CDC42EP1, CDC42EP2, CDC42EP3, CDH15,
CDHR5, CDIPT, CDK2, CDK20, CDKN2C, CDKN3, CDO1, CDX1, CDX2, CDX4, CEACAM19, CEBPA, CEBPB, CEL, CEP112, CEP170B, CEP57L1, CFAP157, CFAP20DC, CFAP90, CFAP96, CFC1, CGNL1, CHCT1, CHDH,
CHGA, CHI3L1, CHN2, CHPF2, CHPT1, CHRM3, CHRNA4, CHRNG, CHST1, CHST12, CHST13, CHST15, CHST5, CHST8, CHSY3, CIB4, CIC, CIDEA, CIDEB, CIDEC, CILP, CITED1, CITED2, CITED4, CIZ1,
CKB, CKLF, CLDN10, CLDN23, CLDN4, CLEC10A, CLEC2L, CLIC1, CLIC3, CLIC5, CLIC6, CLIP2, CLMN, CLMP, CLN6, CLN8, CLTC, CMAHP, CMBL, CMIP, CMTM3, CMTM5, CMTM7, CMTM8, CNBD2,
CNDP2, CNTNAP3, COBLL1, COL13A1, COL16A1, COL17A1, COL20A1, COL26A1, COL27A1, COL4A1, COL4A2, COL5A3, COLQ, COMMD3, COMMD7, COMP, COMT, COPZ2, CORO2A, CORO2B, COX7A1, COX8C, CPB2, CPD, CPEB1,
CPEB2, CPEB4, CPM, CPN1, CPQ, CPT1A, CPXM1, CPXM2, CR1L, CRACDL, CRAT, CRB2, CREB3, CREB3L2, CREB3L4, CREG1, CREG2, CRELD2, CRIP1, CRTC3, CRYAB, CRYGC, CRYGD, CRYGN, CSNK1E,
CSNK2A1, CSRP1, CST11, CST3, CST7, CST9, CSTB, CTDSP2, CTDSPL, CTIF, CTSB, CTSC, CTSD, CTSG, CTSH, CTSL, CTSZ, CUBN, CXCL10, CXCL11, CXCL14, CXCL16, CXCL5, CYB5R2, CYBA,
CYP26A1, CYP2F1, CYP2S1, CYP4F12, CYSLTR2, CYSRT1, DAB2, DACT2, DAP, DAPK2, DBNDD2, DBX1, DCBLD1, DCC, DDHD1, DDIT3, DDIT4L, DDR2, DEFA4, DENND1A, DENND2B, DEPDC5, DES, DGKA, DGKK,
DHH, DIAPH3, DIXDC1, DKK1, DKKL1, DLEU2, DLL4, DLX1, DLX3, DMGDH, DMKN, DMRT2, DMRT3, DMRTC2, DNAAF19, DNAAF9, DNAH10, DNAH2, DNAH6, DNAH7, DNAJB11, DNAJB13, DNAJB14, DNAJC1, DNAJC22,
DNAJC3, DNAJC4, DNASE1, DNASE1L1, DNM1, DNM2, DNMT3A, DNPEP, DOCK8, DOK4, DOLK, DPAGT1, DPF3, DPPA3, DPPA5, DRAM1, DRP2, DSC2, DSG2, DST, DUOXA2, DUSP10, DUSP12, DUSP18, DUSP4,
DUSP8, DUSP9, DYNLT3, DYRK4, EBP, ECHDC2, ECHDC3, EDA, EEA1, EEIG1, EEPD1, EFEMP1, EFHD2, EFNA3, EFNA4, EFNB1, EFR3B, EGF, EHD1, EHF, EIF1AX, EIF2S2, ELF3, ELFN1, ELK3,
ELMO3, ELMOD1, ELN, ELOVL1, ELOVL6, ELOVL7, EMC7, EMC9, EMILIN1, EML1, EMP2, EMX1, ENDOD1, ENTPD1, ENTPD2, ENTPD3, ENTPD7, ENTREP1, EOGT, EPB41L1, EPHA4, EPHB1, EPHB2, EPHB3, EPHX3,
EPHX4, EPM2A, EPOP, EPS8L2, ERBB3, ERCC4, ERF, ERG, ERLIN1, ERMN, ERP29, ESPN, ESRP2, ESX1, ESYT1, ETNK1, ETS1, EVA1A, EVI5L, EXOC3L4, EXPH5, EYA1, F2R, FABP3, FABP4,
FADS3, FADS6, FAHD2A, FAM107B, FAM110C, FAM114A1, FAM151B, FAM161A, FAM161B, FAM181B, FAM20B, FAM219A, FAM234A, FAM3B, FAM53B, FAM78A, FAM81A, FAM90A1, FAR2, FARP1, FASLG, FAT3, FBP1, FBXL12, FBXL8,
FBXO15, FBXO17, FBXO27, FBXO48, FBXO6, FCGR2A, FDFT1, FEM1B, FES, FEZ2, FFAR2, FFAR3, FGF1, FGF10, FGF22, FGF3, FGFR2, FGFR4, FHDC1, FHIP1A, FHIP2B, FHIT, FHL2, FHOD1, FLNB,
FLNC, FLRT2, FLRT3, FLT1, FLT4, FLVCR2, FMN2, FMO5, FMR1NB, FNDC3A, FNDC3B, FOLR1, FOLR2, FOXA2, FOXC1, FOXC2, FOXD1, FOXF2, FOXG1, FOXJ1, FOXJ2, FOXL2, FOXQ1, FOXS1, FRK,
FRMD6, FRMPD1, FSCN1, FSD2, FSTL3, FUNDC1, FURIN, FUT2BP, FUT4, FUT8, FXYD3, FXYD4, FXYD5, FYRD1, G0S2, GAA, GABARAPL2, GABRA1, GABRD, GADD45B, GALK1, GALNS, GALNT10, GALNT16, GALNT2,
GALNT3, GALNTL5, GAS6, GASK1B, GATA1, GATA2, GATA3, GATA4, GATA6, GBA1, GCGR, GCM2, GCNT1, GDF11, GDF5, GDF9, GDPD5, GFI1B, GFPT1, GGT1, GGTA1P, GIP, GJA4, GJB2, GJB3,
GJB4, GJB5, GKAP1, GLB1L2, GLIPR1, GLIPR2, GLRX, GLRX2, GLUD1, GM2A, GMIP, GMPPB, GNA12, GNG13, GNG2, GNRH1, GOLGA8A, GPAT2, GPAT3, GPC1, GPCPD1, GPHA2, GPR146, GPR156, GPR171,
GPR20, GPR37L1, GPR83, GPRC5A, GPRC5C, GPX2, GPX8, GREM2, GRID1, GRID2, GRIK4, GRIN3A, GRIN3B, GRINA, GRIP2, GRK3, GRK4, GRN, GRTP1, GSDMA, GSN, GSTA2, GSTO2, GTF2A1L, GUCA1A,
GUCD1, GULOP, GZMM, H1-0, H2BC12, H2BC15, H2BC3, H2BW2, H3C1, H3C2, H4C1, H4C12, H4C2, H4C3, H4C4, H4C9, HABP2, HACD4, HAND1, HAPLN3, HARBI1, HAT1, HAVCR1, HBE1, HCFC2,
HEBP1, HELZ, HEPACAM, HES1, HESX1, HEXA, HEY2, HGD, HGSNAT, HHIPL1, HIC2, HID1, HIGD1B, HIP1, HIPK3, HKDC1, HLA-DQB1, HLA-DRB5, HLX, HMCN1, HMG20B, HMGA2, HMX1, HMX3, HNF1B,
HOMER2, HOXA10, HOXB4, HOXC13, HOXC4, HOXD8, HPS6, HPSE, HPX, HS3ST1, HS3ST3B1, HS3ST6, HSD11B1, HSD17B6, HSDL1, HSH2D, HSPA12A, HSPA1B, HSPA5, HSPB1, HSPB2, HSPB3, HTATIP2, HTR1D, HTRA1,
HTRA4, HYDIN, ICA1L, ICAM4, ID3, IDH1, IDH3B, IDO1, IFFO1, IFI30, IFNG, IFNGR2, IFNK, IFT70B, IGF1, IGF2-AS, IGFBP5, IGSF11, IHH, IKBKE, IL10RB, IL15, IL17F, IL17RB, IL17RC,
IL1R2, IL34, IL6R, INAFM1, INKA1, INPP4B, INPP5A, INPP5J, INVS, IQCF5, IQGAP2, IQSEC1, IRAK4, IRF2, IRX2, IRX3, IRX4, ISL2, ISLR2, ISX, ITGA11, ITGA3, ITGB3, ITGB4, ITIH3,
ITIH5, ITIH6, ITM2B, ITPKC, ITPR3, ITPRIPL2, ITSN1, JADE3, JAK2, JCAD, JUN, KALRN, KANK4, KCNA6, KCNAB2, KCNC1, KCNE2, KCNG1, KCNG4, KCNIP3, KCNK6, KCNN2, KCNN4, KCNS3, KCTD10,
KCTD19, KDELR1, KDELR3, KDM6B, KEAP1, KHDC3L, KHNYN, KHSRP, KIAA0513, KIAA1614, KIAA2013, KIF16B, KIF26B, KIF27, KIF28P, KIRREL1, KISS1R, KL, KLB, KLF17, KLF5, KLF6, KLF8, KLHDC1, KLHDC7A,
KLHL13, KLHL29, KLHL6, KLK3, KLK5, KLK6, KLK7, KMT2C, KPNA7, KRT18, KRT23, KRT35, KRT7, KRT73, KRT8, KRT84, KRTAP1-4, KRTAP4-4, KRTAP5-1, KYAT3, LAMA1, LAMB1, LAMC1, LAMP1, LAPTM5,
LARP4B, LATS2, LCP1, LCP2, LCT, LDHC, LDLRAD2, LDLRAP1, LDOC1, LEFTY2, LEPROT, LETMD1, LGALS1, LGALS2, LGALS3, LGALS4, LGALS8, LGMN, LHFPL1, LHFPL2, LHFPL5, LHX1, LHX2, LHX9, LIMCH1,
LIMS2, LLGL2, LMAN1L, LMNA, LMO1, LMO2, LMOD3, LMX1A, LOC100505767, LOC100652824, LOC81691, LONP2, LONRF1, LONRF3, LPAR3, LPCAT1, LPIN1, LPL, LRIG1, LRMDA, LRP10, LRP2, LRPAP1, LRRC15, LRRC23,
LRRC75B, LRRC8C, LRRC8E, LRRK1, LRRN4, LRRN4CL, LRTM2, LSAMP, LSMEM1, LSP1, LTA, LTBR, LTC4S, LTK, LURAP1L, LXN, LY6G6E, LY6K, LYN, LYPD3, MAFB, MAGED2, MAGI3, MAML3, MAN1C1,
MAN2A2, MANSC4, MAP1LC3B, MAP2K6, MAP3K4, MAP3K5, MAP3K6, MAP4, MAPKAPK2, MAPRE3, MAPT, MBD2, MBD5, MBLAC2, MBNL2, MBNL3, MBP, ME1, MEIS1, MEIS3, MELTF, MEP1B, MERTK, MESD, MEX3B,
MFGE8, MFSD1, MFSD11, MFSD12, MGARP, MGAT4B, MGAT5, MGLL, MGP, MGST3, MICAL2, MICU1, MINDY2, MISP, MKRN2OS, MLLT3, MMAA, MME, MMEL1, MMP12, MMP15, MMP23B, MMP9, MOB3B, MOB3C,
MOCOS, MOGAT1, MOGAT2, MORC4, MORN5, MOSPD1, MPC2, MPP1, MPP4, MPPE1, MPPED2, MPZL2, MRGPRF, MRPL23, MSH5, MSL3, MSLN, MSMO1, MSRA, MST1R, MSX2, MT4, MTARC1, MTARC2, MTHFR,
MTMR12, MTNR1B, MTUS2, MUC13, MUSTN1, MVB12B, MVP, MXD3, MYCBPAP, MYD88, MYDGF, MYH11, MYH4, MYH8, MYH9, MYL10, MYL11, MYL4, MYO18A, MYO18B, MYO1A, MYO1B, MYO1D, MYO1E, MYO1H,
MYO5B, MYO6, MYO7A, MYORG, MYPN, NAAA, NAALAD2, NAGA, NAGK, NAT2, NAT8, NAT8B, NAT9, NBL1, NCK2, NCKAP1, NCKAP1L, NCMAP, NCOA4, NCOA6, NDRG1, NDRG3, NDUFA3, NDUFV3, NEAT1,
NEDD4L, NEDD9, NELFA, NEMP1, NEURL1, NEURL1B, NFAM1, NFATC1, NFATC2IP, NFIX, NFXL1, NHERF4, NHSL3, NIBAN1, NIBAN2, NID1, NINJ1, NINJ2, NIPAL1, NIPAL2, NKX1-1, NLRC3, NLRP4, NLRX1, NME5,
NMNAT3, NOCT, NOD2, NOL3, NOL4, NOL4L, NOS1, NOSTRIN, NOX4, NPC2, NPL, NPPB, NPTX1, NQO1, NR1H4, NR2F1, NR3C2, NRG1, NRG2, NRK, NT5DC3, NT5E, NTF4, NTN3, NTS,
NUAK1, NUCB2, NUDT22, NUDT4, NUP62CL, NUPR1, NUTF2, NXF2, NXPE4, OCM, OGT, OLFML2A, OLFML2B, OOEP, OPLAH, OPN3, OR10A5, OR13G1, OR1E2, OR2T4, OR4D5, OR4D6, OR4F6, OR6B3, OSBPL8,
OSGIN1, OSTF1, OTOP2, OXSM, P2RX4, P3H2, P4HA1, P4HA2, P4HB, PADI1, PADI6, PAG1, PANK3, PAPSS2, PARD3, PARD6B, PARM1, PARP4, PARVB, PATJ, PBXIP1, PCBD1, PCDH12, PCDH19, PCGF5,
PCMT1, PCSK6, PDC, PDE10A, PDE4DIP, PDGFA, PDGFRA, PDGFRB, PDGFRL, PDHX, PDIA5, PDLIM4, PDP2, PDXK, PDZK1, PDZRN4, PECAM1, PEG10, PEMT, PFKFB2, PFKFB4, PGA5, PGAM2, PGC, PGF,
PGLYRP1, PGM2, PGM5, PHACTR1, PHAF1, PHC2, PHC3, PHF11, PHF19, PHKG1, PHLDA1, PHLDB2, PHYH, PHYHD1, PIAS3, PIBF1, PIF1, PIGZ, PIK3R1, PIK3R6, PINK1, PITX1, PKD2L1, PKIB, PLA2G12B,
PLA2G15, PLA2G4C, PLA2G4E, PLA2G4F, PLA2R1, PLAC1, PLAUR, PLCD4, PLD1, PLEKHA6, PLEKHG1, PLEKHG3, PLEKHH1, PLEKHM2, PLET1, PLIN2, PLIN3, PLOD1, PLOD2, PLPP3, PLPP5, PLPP6, PLPP7, PLSCR1, PLSCR2,
PLTP, PLXNA2, PLXND1, PMEPA1, PMFBP1, PMM2, PMP22, PMVK, PNLIPRP2, PNMA5, PNMA8B, PODN, PODXL, POGLUT3, POLD4, POTEG, POU3F2, POU6F2, PPARG, PPBP, PPFIBP2, PPM1L, PPP1R13B, PPP1R3B, PPP1R3D,
PPP2R2B, PPP2R2C, PPP2R5B, PPP3R2, PRAMEF12, PRDM6, PRDM9, PREP, PREX2, PRICKLE2, PRICKLE3, PRKAB1, PRKAG1, PRKAR1B, PRKAR2A, PRKCH, PRKCI, PROCA1, PROK1, PROKR1, PROS1, PROSER2, PRPH, PRR13, PRR15,
PRR15L, PRR9, PRRG2, PRRT4, PRSS12, PRSS35, PRSS51, PRSS8, PRTN3, PRXL2A, PSAP, PSD, PSD4, PSMA1, PTAR1, PTBP3, PTDSS1, PTER, PTGER3, PTGES, PTGES2, PTGFRN, PTGR1, PTH1R, PTPN11,
PTPRB, PTPRE, PTPRM, PVALB, PXDC1, PXK, PXYLP1, PYCR2, PYGL, PYROXD2, PYY, QKI, QNG1, QPCT, QPCTL, QRICH2, QSOX1, RAB11FIP1, RAB11FIP4, RAB11FIP5, RAB13, RAB20, RAB27A, RAB29, RAB30,
RAB32, RAB37, RAB3A, RAB3B, RAB3IL1, RAB5B, RAB9B, RABAC1, RALB, RALGDS, RAMP1, RAMP2, RAP1GAP2, RAPGEF2, RASD1, RASGEF1A, RASL10A, RASSF4, RASSF8, RBBP7, RBM20, RBM47, RBMS2, RBMY1A1, RCAN1,
RCN1, RCN3, REC114, REEP1, REEP5, REG1A, REL, RELB, RELL1, RENBP, RERE, RESP18, RETREG1, RFFL, RFK, RFLNA, RFLNB, RFPL4B, RGCC, RGL1, RGMA, RGN, RGS14, RGS3, RGS5,
RGS7, RHBDF2, RHOU, RHPN1, RIC3, RIMBP3, RIN3, RIPOR1, RIPOR2, RLBP1, RNASEL, RNF103, RNF111, RNF112, RNF144B, RNF152, RNF185, RNF19B, RNF207, RNF213, RNF222, RNF223, RNPEP, RNPEPL1, ROPN1L,
RP2, RPIA, RPS6KA1, RRBP1, RREB1, RSPH9, RTL5, RTN1, RTN4RL1, RUNDC3A, RUNX1, RXRA, RYR1, S100A11, S100A13, S100A16, S100G, S1PR5, SAA2, SAA3P, SACK1B, SACK1E, SACK1G, SAMD14, SAMD5,
SAPCD1, SARAF, SASH3, SATB2, SCAMP1, SCAPER, SCARA5, SCCPDH, SCD, SCG5, SCN1B, SCN4B, SCNN1A, SCPEP1, SCT, SCUBE2, SDC4, SDCBP2, SDF2L1, SEC23A, SEL1L, SELENON, SELENOS, SEMA3B, SEMA3F,
SEMA4C, SENP7, SERINC2, SERPINB1, SERPINE1, SERPINH1, SERTAD1, SEZ6, SFMBT2, SFTPD, SFXN5, SGCE, SGSH, SH2D3C, SH2D4A, SH2D4B, SH3BP1, SH3BP5, SH3GLB1, SH3RF2, SH3TC1, SH3TC2, SHBG, SHISA4, SHISA5,
SHISAL1, SHKBP1, SHROOM1, SHTN1, SI, SIDT2, SIRPA, SLAMF8, SLAMF9, SLC10A4, SLC13A4, SLC16A4, SLC16A5, SLC16A6, SLC16A9, SLC17A5, SLC17A6, SLC18A1, SLC19A3, SLC1A1, SLC22A15, SLC22A20P, SLC22A23, SLC22A25, SLC22A3,
SLC23A3, SLC24A3, SLC25A20, SLC25A22, SLC25A24, SLC25A4, SLC26A6, SLC28A3, SLC2A3, SLC2A6, SLC30A2, SLC30A4, SLC33A1, SLC34A3, SLC35C1, SLC35F6, SLC35G1, SLC35G2, SLC36A2, SLC37A2, SLC37A4, SLC38A12, SLC38A3, SLC38A4, SLC38A5,
SLC39A4, SLC39A5, SLC3A1, SLC40A1, SLC41A2, SLC41A3, SLC43A3, SLC44A1, SLC44A3, SLC45A2, SLC46A1, SLC46A3, SLC4A2, SLC51A, SLC5A11, SLC5A3, SLC5A5, SLC5A6, SLC6A12, SLC6A13, SLC6A14, SLC6A3, SLC6A8, SLC6A9, SLC7A1,
SLC7A6, SLC7A8, SLC7A9, SLC8B1, SLC9A6, SLC9A9, SLCO1B3, SLCO2A1, SLCO2B1, SLCO4C1, SLFN12L, SMAD3, SMAD6, SMARCA2, SMIM1, SMIM14, SMIM24, SMIM5, SMOC2, SMPD1, SMPDL3A, SNAI1, SNAI2, SNRPC, SNTG2,
SNX1, SNX21, SNX25, SNX3, SNX4, SNX6, SNX7, SOBP, SOCS1, SORBS1, SOWAHB, SOX17, SOX6, SOX7, SP110, SPACA1, SPACA3, SPACA9, SPAG9, SPARC, SPATA20, SPESP1, SPHK1, SPI1, SPIC,
SPNS2, SPNS3, SPRY3, SPSB1, SPSB2, SPTY2D1, SPZ1, SQSTM1, SRCAP, SRGAP1, SRGN, SRI, SRR, SSH3, SSR4, SSX9P, ST3GAL1, ST3GAL6, STARD10, STARD4, STARD8, STK33, STK4, STOM, STOX1,
STRA6, STRIP2, STX2, STXBP5, STYXL1, SUN2, SUOX, SURF4, SUSD2, SUSD3, SYCN, SYNC, SYNE1, SYNGR2, SYNJ1, SYNPR, SYT13, SYT17, SYTL4, TAAR2, TAC1, TACR2, TACSTD2, TAGLN2, TAMALIN,
TAX1BP3, TBC1D12, TBC1D24, TBC1D2B, TBC1D8, TBC1D9B, TBX1, TBX18, TBX3, TCEAL5, TCEAL9, TCF23, TCN2, TCTA, TDRD7, TDRP, TEAD1, TEAD4, TET2, TEX101, TEX12, TEX13B, TEX2, TEX264, TFAP2A,
TFAP2C, TFCP2L1, TFEB, TFEC, TFPI, TGFBI, TGFBR2, TGFBR3, TH, THBD, THEM5, TICAM1, TINAGL1, TIPE1, TJP3, TK1, TKTL2, TLCD3A, TLE6, TLNRD1, TLR2, TLX1, TMBIM1, TMED10, TMED2,
TMEM102, TMEM106A, TMEM116, TMEM117, TMEM140, TMEM144, TMEM150A, TMEM171, TMEM184A, TMEM185A, TMEM191C, TMEM198, TMEM213, TMEM218, TMEM231, TMEM243, TMEM37, TMEM45B, TMEM53, TMEM62, TMEM63C, TMEM82, TMEM9, TMEM92, TMEM9B,
TMLHE, TMOD3, TMOD4, TMPRSS2, TMPRSS4, TMT1B, TMTC2, TMTC4, TMUB1, TNFRSF13C, TNFRSF17, TNFRSF1A, TNFRSF21, TNIK, TNNI2, TNNT2, TNNT3, TNRC18, TNS4, TOM1L2, TP53RK, TPBG, TPCN1, TPO, TPPP3,
TPSG1, TRABD2B, TRADD, TRAF1, TRAF5, TRAK2, TREML4, TREX1, TRIB1, TRIM14, TRIM25, TRIM29, TRIM38, TRIM43, TRIM43B, TRIM72, TRIM8, TRIML2, TRIOBP, TRMT2B, TRPM6, TRPM7, TRPV4, TRPV5, TSC22D1,
TSEN2, TSPAN1, TSPAN18, TSPAN32, TSPEAR, TSSK4, TTC12, TTC28, TTC39A, TTC7A, TTC9, TTLL10, TTLL3, TTLL6, TTYH2, TUBA8, TUBB2A, TUFT1, TULP4, TXNDC11, TXNDC12, UAP1, UAP1L1, UBALD2, UBASH3B,
UBE2H, UBE2L6, UBTFL1, UGCG, UGDH, UGP2, ULBP1, ULK4, UNC5B, UNC5CL, URGCP, USP17L5, USP2, USP3, USP36, USP43, USP46, USP9Y, UST, UTP14C, UTS2, VAMP8, VANGL1, VAV3, VAX2,
VDR, VEGFA, VGLL1, VGLL3, VGLL4, VIT, VNN1, VPS37C, VPS4A, VSIR, VTCN1, VWA3A, VWA5B2, VWA7, VWCE, WDR45, WDR72, WDR81, WDR91, WFDC12, WFIKKN1, WFIKKN2, WFS1, WHAMM, WIPI1,
WNK2, WNT11, WNT16, WNT2, WNT2B, WNT3A, WNT4, WNT6, WNT7A, WNT7B, WNT9A, WSB1, WSCD2, WWC2, WWTR1, XBP1, XIAP, XIST, XKR9, XPNPEP1, XPNPEP2, YPEL2, ZAR1, ZBTB10, ZBTB39,
ZBTB42, ZBTB44, ZBTB7B, ZC3H7A, ZC3HAV1, ZC3HAV1L, ZCCHC13, ZDHHC14, ZDHHC2, ZFAND3, ZFPM1, ZFYVE26, ZKSCAN1, ZMIZ1, ZNF202, ZNF217, ZNF25, ZNF324, ZNF383, ZNF442, ZNF471, ZNF503, ZNF516, ZNF560, ZNF563,
ZNF641, ZNF655, ZNF667, ZNF672, ZNF704, ZNRF2, ZNRF4, ZXDB

Negative association (120):
A2M AADAT AASS ABCC4 ABCD4 ABHD10 ABHD2 ABI2 ABI3 ABL2 ABRACL ACOXL ACP1 ACP6 ACSBG1 ACSL5 ACSM3 ACTL10 ACTN2 ACTN3 ACVR2B ADAM19 ADAM23 ADAMTS10 ADAMTS14
ADAMTS17 ADAMTS19 ADARB1 ADGRB2 ADGRB3 ADGRD1 ADGRL1 ADGRV1 ADH4 ADIPOQ ADK ADPRM ADRB1 AFF3 AHR AHRR AIM2 AIRE AKAP10 AKAP14 AKAP9 AKR1B1 ALCAM ALDH1A2 ALK
ALOX5 AMPD3 ANGPTL4 ANK2 ANKRD10 ANKRD6 ANKRD63 ANKS1B ANO8 ANP32A ANXA11 AOAH APBA1 APBA2 APLN APLP1 APOB APOBEC1 APOBEC3B APOD APOL6 AQP9 ARFGEF3 ARHGAP24 ARHGAP30
ARHGAP4 ARHGDIG ARHGEF18 ARHGEF2 ARHGEF3 ARHGEF9 ARID1A ARL4A ARL6 ARMCX1 ARMCX2 ARMCX3 ARMCX5 ARMCX6 ARNT2 ARPP21 ART1 ART5 ASB4 ASCL1 ASTN1 ASXL1 ASXL3 ATAD1 ATOH1
ATOH7 ATP10A ATP11B ATP12A ATP1A3 ATP1A4 ATP1B2 ATP8A2 AURKC AVPR1A B3GALNT2 B3GNT2 B3GNT3 B4GALNT4 BAALC BACH2 BAG6 BAIAP2L2 LMTK1 PGGHG
